# seryl-tRNA aminoacylation

Organism: Dictyostelium discoideum
Source: Gene Ontology annotations
Aspect: biological process
Evidence codes: IBA biological aspect of ancestor; IEA electronic annotation; ISS sequence or structural similarity

The process of coupling serine to seryl-tRNA, catalyzed by seryl-tRNA synthetase. The seryl-tRNA synthetase is a class-II synthetase. The activated amino acid is transferred to the 3'-OH group of a serine-accetping tRNA.

Genes annotated directly (2):
- mserS (serine-tRNA ligase): involved in, IEA
- serS (serine-tRNA ligase): acts upstream of or within, ISS | involved in, IEA; ISS; IBA

Identifier: GO:0006434
Parent terms: is a tRNA aminoacylation for protein translation
Child terms with annotated genes: mitochondrial seryl-tRNA aminoacylation (1)
